cell-cell signaling
Sus scrofa, Gene Ontology annotations

Any process that mediates the transfer of information from one cell to another. This process includes signal transduction in the receiving cell and, where applicable, release of a ligand and any processes that actively facilitate its transport and presentation to the receiving cell. Examples include signaling via soluble ligands, via cell adhesion molecules and via gap junctions.

Identifier: GO:0007267
Synonyms: cell-cell signalling
Parent terms: is a cell communication; is a signaling
Child terms with annotated genes: mesodermal-endodermal cell signaling (1); endodermal-mesodermal cell signaling (1); gamma-aminobutyric acid signaling pathway (17); signal release (79); autocrine signaling (3); paracrine signaling (2); cell-cell signaling involved in cell fate commitment (3); c-di-GMP signaling (2); Purkinje myocyte to ventricular cardiac muscle cell signaling (1); synaptic signaling (217); glial cell-neuron signaling (4); neuron-glial cell signaling (1)
Aspect: biological process
Evidence codes: IBA biological aspect of ancestor; IEA electronic annotation; ISS sequence or structural similarity

Genes annotated directly (4):
- GJA1 (gap junction protein alpha 1): involved in, IEA; IBA
- CCL3L1 (chemokine (C-C motif) ligand 3-like 1): involved in, ISS
- GJB2 (gap junction protein beta 2): involved in, IBA; IEA
- GJB4 (gap junction protein beta 4): involved in, IBA; IEA

Genes annotated directly: involved in, IBA (30):
- FJX1 (four-jointed box kinase 1)
- GJA9 (gap junction protein alpha 9)
- GJB5 (gap junction protein beta 5)
- FGFBP3 (fibroblast growth factor binding protein 3)
- GJD2 (gap junction protein delta 2)
- GJA3 (gap junction protein alpha 3)
- LOC100626378
- ADRA1D (adrenoceptor alpha 1D)
- GJD4 (gap junction protein delta 4)
- PANX3 (pannexin 3)
- GJA5 (gap junction protein alpha 5)
- LOC110255184 (pro-opiomelanocortin pseudogene)
- ADRA1B (adrenoceptor alpha 1B)
- LOC100518801 (pro-opiomelanocortin pseudogene)
- GJA10 (gap junction protein alpha 10)
- GJA4 (gap junction protein alpha 4)
- GJC1 (gap junction protein gamma 1)
- POMC (proopiomelanocortin)
- GJB7 (gap junction protein beta 7)
- PANX2 (pannexin 2)
- GJE1 (gap junction protein epsilon 1)
- GJA8 (gap junction protein alpha 8)
- GJB6 (gap junction protein beta 6)
- GJC3 (gap junction protein gamma 3)
- GJB3 (gap junction protein beta 3)
- GJB1 (gap junction protein beta 1)
- ADRA1A (adrenoceptor alpha 1A)
- PANX1 (pannexin 1)
- FGFBP1 (fibroblast growth factor binding protein 1)
- GJC2 (gap junction protein gamma 2)

Genes annotated directly: involved in, IEA (16):
WNT1, SHH, EFNB3, EREG, AIMP1, WNT2, DHH, GPNMB, FZD1, SH2D1A, CCR1, TBX5, IHH, PKP2, STAB1, EDN1

Further genes annotated to more specific terms (270):
SYT9, DRD5, WNK4, DOC2B, C1QL4, GABRB3, MPP2, CRHBP, BEGAIN, GABRA2, SLC17A6, LIN7A, PSCA, SHISA7, HTR1E, PRKCG, SYN1, CHRNA7, PLCL1, NIBAN2, GABRG2, PRRT2, LEP, ARRB2, STXBP1,
GRIK3, CBLN4, NPR2, NRXN3, CHRNA2, TRPM4, ADAM8, APBA2, SYT8, GRID2, HTR1D, GABBR1, SYT10, GRM1, FOXD1, LRRK2, CHRNA9, ELFN1, APBA1, LYPD1, CHRNB3, GABRB1, GABRB2, GLRA3, HTR7,
SV2A, OPRL1, FCHSD2, ELFN2, IGSF21, DOC2A, SNAP23, HTR6, GRIK5, LYPD2, DLG4, STXBP2, LOC100525376, GRIK2, GRIN3B, EFR3A, DRD3, NLGN3, GRIN2A, GLRB, LIN7B, CHRM4, PNOC, FSHR, SYN2,
STXBP3, CHRM5, GLRA1, TM2D3, DRD1, PLAT, LYNX1, HTR1F, APBA3, DAGLA, SLC18A2, GABRA3, GABRA4, SV2C, RIMS1, CHRNA5, EDNRB, GABRA5, GABBR2, CPLX1, ADCYAP1, GLRA2, HRH3, SYT3, CPLX4,
UNC13B, C1QL3, SLC17A8, PRR7, SLC30A8, HAPLN4, VIP, P2RX6, SYT2, PTPRN2, CHRNA3, S100A9, GRIN2D, SYN3, CHRNA1, LOC100154782, UNC13A, SLC6A2, GNAQ, P2RX5, CHRM2, RGS10, GNA11, GABRR1, NAPB,
CEP89, CPLX2, SLC17A7, CADM1, HMGA2, FGF22, HRH2, CHRM1, CHRNA10, CPLX3, CNR1, SYT1, SNX19, TENM2, CHAT, SV2B, GABRR2, SPG11, NTRK2, GABRP, HTR4, TH, PLCL2, VGF, NPY5R,
FCER1G, PVALB, C1QL2, INHBA, UNC13C, NPPC, CNR2, HNF1B, RIC3, DLL4, GABRE, ADAM17, CGAS, MAFA, INSYN1, STX2, HTR2B, GABRG1, DLG2, PORCN, HNF1A, CALB2, DLG1, GRIA1, CTNNB1,
CADPS, P2RX2, RAB3GAP2, HTR1B, GRIN2C, AGRN, SNCG, FCHSD1, SLC44A4, GPR156, P2RX7, NPFF, GRIN2B, RPH3A, LY6H, CHRND, HTR2C, DOC2G, GRIN3A, DRD2, OTOF, CHRNA6, RIMS3, OPRM1, TNFRSF1B,
IL1RAP, BMP2, VPS54, PMCH, ANXA9, CBLN2, LIN7C, DLG3, GABRG3, GRID1, RAB3A, LOC100512810, SYT13, GRIA4, WLS, NPAS4, CADPS2, SYT4, SNAP25, SLC6A5, RAB11FIP2, GABRQ, CD34, CHRNA4, C1QL1,
P2RX4, CRH, FAM3B, PTPRN, GRIA3, DRD4, SYT5, CHRNB2, ITPR1, DLL1, HTR2A, GABRA1, F2R, IL1RAPL1, SYK, SNAPIN, SNCA, NOS2, CNIH3, RELA, PDZD11, NAPA, BEST1, SNAP29, P2RX1,
ABCA1, A0A5G2R6Q7, EXOC3L1, PTPRD, CHRNG, P2RX3, ADORA2A, CHRM3, CHRNB1, SLC18A3, NR3C1, HILPDA, NOTCH1, STX11, CACNA1E, GABRA6, FSHB, RAB1A, KCNQ1, GABRR3
